# long qt syndrome

Organism: Homo sapiens
Source: Harmonizome dataset GAD Gene-Disease Associations
Set type: disease
Association: gene-disease associations curated from genetic association studies
Measurement: genetic association by data aggregation from genome-wide association and other genetic association studies

An autosomal genetic disease that is characterized by delayed repolarization of the heart following a heartbeat increases the risk of episodes of torsade de pointes (TDP, a form of irregular heartbeat that originates from the ventricles). (Human Disease Ontology, DOID_2843)

Genes (29):
ACE ADGRD1 ADRA2C ADRB1 ADRB2 ANK2 C2 HFE HMOX1 KCNE1 KCNE2 KCNE3 KCNH2 KCNJ2 KCNQ1 MINK1 MMP9 MT-ATP6 MT-ATP8 MT-ND1 MT-ND2 MT-ND4 MT-ND5 MT-ND6 NOS1AP
RYR2 SCN5A TF TIMP2
